BANK1
Homo sapiens, Harmonizome dataset Pathway Commons Protein-Protein Interactions

B-cell scaffold protein with ankyrin repeats 1. The protein encoded by this gene is a B-cell-specific scaffold protein that functions in B-cell receptor-induced calcium mobilization from intracellular stores. This protein can also promote Lyn-mediated tyrosine phosphorylation of inositol 1,4,5-trisphosphate receptors. Polymorphisms in this gene are associated with susceptibility to systemic lupus erythematosus. Alternative splicing results in multiple transcript variants. [provided by RefSeq, Oct 2009] (NCBI Entrez Gene Database, 55024)

Link: http://www.ncbi.nlm.nih.gov/gene/55024
Set type: interacting protein
Association: protein-protein associations from low-throughput or high-throughput protein-protein interaction data
Measurement: association by data aggregation

Genes (54):
HNRNPC, ACTN2, YWHAQ, CALM1, YWHAG, H2AX, MYL12A, ACTB, RALY, ITPR2, KRT8, ACTA2, TGIF2LY, YWHAZ, USP42, TTN, TUBB2A, ITPR1, KRT17, MYH3, H2AC13, CACNA1S, LYN, H1-0, H1-2,
LMNA, MYH7, MYH13, H2BC5, MYH11, MYL3, RPS3, TSC2, MYH2, HNRNPA2B1, CBL, ATP5F1A, VIM, NPM1, VASP, ACTG1, H1-3, KRT18, ACTN3, DES, YWHAH, H1-6, YWHAE, CEP250, MYH9,
H4C6, TPM1, ANKRD18A, MYLK2
